Organism: Homo sapiens
Source: miEAA, GO Annotations mature

microRNAs (2):
hsa-miR-21-5p, hsa-miR-503-5p

microRNA set: negative regulation of endothelial cell migration (GO:0010596)
